Organism: Homo sapiens
Source: Enrichr library Jensen COMPARTMENTS
Set type: proteins located in a subcellular compartment
Resource: http://compartments.jensenlab.org/

Genes (231):
18S, ABAT, ABCC8, ACLY, ACO2, ACSS2, ADA, ADH1A, ADH1B, ADH4, ADH6, ADH7, ADM2, AFP, AHCY, ALB, ALDH18A1, ALDH4A1, ALDH5A1, ALDH6A1, ALDOA, ALDOC, ALPI, ALPL, ALPP,
AMPD3, ANAPC15, ANKRD42, AP1AR, ARHGAP18, ARMC9, ASNS, ASS1, ATP12A, ATP2B3, ATP4A, AVP, BCAT1, BCAT2, BCHE, BDH1, BRF1, BSPH1, CAT, CCNA2, CEMP1, CES5A, CKB, CKM, CKMT1A,
CKMT1B, CKMT2, CLIC1, CMPK2, CNN3, CPS1, CS, CTRB1, D2HGDH, DAO, DDA1, DDO, DECR1, DHODH, DLAT, DLD, DMBX1, DOK3, DPP7, DPYSL2, ENO1, F2, FAHD1, FAM120A, FH,
FOXM1, FOXQ1, FTH1, FUZ, G6PC1, GAD1, GAD2, GAPDH, GCG, GCK, GGT1, GGT2P, GLDC, GLS, GLS2, GLUD1, GLUD2, GLUL, GMPR, GNB2, GOT1, GOT1L1, GOT2, GPI, GPT,
GPT2, GRHPR, GSR, GTF2B, GYS2, H19, H6PD, HADH, HADHA, HEBP1, HIBADH, HK1, HK2, HK3, HP, HPGDS, HSA-MIR-122-5P, HSPA4, IDH1, IDH2, IDH3A, IDH3B, IGLL1, INO80, INS,
IZUMO1R, KCNJ11, KRT18, LAP3, LDHA, LDHB, LDHC, LZTR1, MDH1, MDH2, ME1, ME2, ME3, MFN2, MGAM, MSH2, MT-ND2, MXD1, NADK, NAGS, NANP, NDUFB5, NDUFS6, NIPSNAP3B, NIT2,
NKX2-6, NNT, NOC2L, NTSR1, OAT, OGA, OGDH, OTC, OXGR1, PC, PCK1, PCK2, PDIA5, PEPD, PFKFB1, PFKL, PFKM, PFKP, PGAM1, PGD, PKLR, PKM, PMPCB, PNPO, PPIA,
PRDX2, PRDX5, PRDX6, PRODH, PROS1, PSPH, PYCR1, RAB3IL1, RASL12, RDH11, RMRP, RTCA, SACK1H, SAMHD1, SDHB, SDS, SETD6, SIRT1, SIRT3, SIRT4, SIRT5, SLC15A3, SLC16A1, SLC1A2, SLC1A3,
SLC1A5, SLC38A4, SLITRK1, SNAR-F, SNCB, SOHLH2, SORD, SPTLC3, ST8SIA1, STK32C, TAAR8, TAT, TGM1, TGM3, TGM4, TGS1, TICAM2, TIMM8A, TKT, TMED7-TICAM2, TMPO, TOX, TPI1, TPPP, TRIM37,
TSLIG2, UGP2, UPP1, WDTC1, XK, ZKSCAN5

Gene set: Glutamate dehydrogenase complex
